Organism: Homo sapiens
Source: ChEA3 tissue library, brain
Content: genes co-expressed with the factor in samples of this tissue

Co-expressed genes (300):
PABPC1P13, RP11-467L19.8, RP11-68D16.2, BTF3L4P4, RP1-172N19.4, RP5-1132H15.2, VPS50, ZNF337, PDCL3P5, SFT2D2, LRRC1, RSU1P1, TMEM182, TMEM212, WDPCP, TCAF2, KPNA5, FBXL20, ZC3H11D, KLRD1, CYSLTR1, PDCL3P6, RP11-526A4.1, SULT1B1, CTAGE1,
AC019129.1, CFAP54, RP11-749H20.3, ABCA9, TMEM45A, TTC3, PCDHA4, TULP4, PARP15, MORC4, SHISA9, HTN1, HELB, TBC1D8B, FAM241A, GFM2, FBXO3, NEDD4, ASB3, KYNU, HSD3BP5, MYLK3, ZNF460, RP11-47I22.4, CCDC68,
FTO, ARHGAP15, KCNE4, ERVW-1, DNAH10OS, MARCHF6, CFLAR, BCAS2P3, PHC3, BLOC1S6, CGB3, ATP9B, FRK, DYNC2H1, CFAP69, ATP10B, RASEF, CTB-60B18.6, GADL1, FSIP2, ZSCAN30, RP11-10O17.1, ODF2L, ANKRD36BP2, TOGARAM2,
SERPINA10, ZNF638, CLN5, TAOK1, RP11-153M7.3, ACOT11, CTD-2554C21.2, RABGAP1L, XAF1, DDX6, MGAT4C, TIGD1, CCDC30, CYB5R4, TNRC6B, ZNF483, RPAP2, EPPIN, SPRY2, CTB-60B18.10, ASTN2, VCPIP1, OPRD1, ADAM32, WTIP,
RP11-193F5.4, NEK10, GK5, CCDC125, MRPL42, ARID1B, USP53, RPS6KA5, AC018696.4, CH17-333M13.2, EFCAB6, CYB5R5, CCDC122, SLC8A1, ZNF774, ARIH1, HTR3B, ADAMTSL3, ABCC9, HLA-DQA1, PTPN7, AC012512.1, FAM228B, IKZF3, TECRL,
HTRA4, ZBTB37, EFHC1, SLC25A16, TNIK, DPY19L1P1, SPATA6L, FBXO15, TRAPPC3L, PUS7L, OPHN1, LHB, ZNF969P, HSD17B2, CAPZA1, TTN, RP11-307A17.2, CHD9, AL023806.1, PRORY, MYO9A, PCDH9, MCF2L2, SLFN12L, AP000769.1,
KIAA1328, VPS13C, SLC16A7, EIF4E, TPH2, TMEM106B, MIPOL1, REL, ADGRE2, HAPSTR1, POTEC, BMS1P1, C4orf36, RC3H1, AC008072.1, SHPRH, ABCA6, C4BPB, NFAT5, MED12L, DNAJC10, MPV17L, MAP1B, CDKL5, RNF38,
TBC1D32, AGO3, OLA1P3, QNG1, AZIN1, ATP6V1E1P1, ZNF292, KLF8, RP11-228M15.1, EXOSC6, SMG1P1, ZNF587, SMG1, ARL17A, NAV3, B4GALNT2, N4BP2L2, TMEM43, PTPN4, PCDHGA8, CYB5D1, ZNF382, HOOK3, AC006116.27, FRYL,
INTU, NIBAN3, CGB1, SH3GLB1, RP11-701H24.9, REXO1L1P, NEK2P4, DMD, PPIP5K2, DNAH10, AKR1B15, KLHL24, ANKRD44, CADM1, ALPK1, CNKSR3, GRIN2B, TRPM7, CYP3A5, EYS, DST, ZNF562, PDE4D, SDCCAG8, CNTNAP2,
LDHAL6CP, HTN3, CA5B, TMEM192, NLRC3, PEX2, NOPCHAP1, NBEAL1, COX15, ARPIN-AP3S2, ORC4, ANKRD36C, STAU2, RP11-124L9.2, CNTNAP3B, ANKRD36, MACF1, DNAH7, PPP1R9A, CA5A, MBD5, RP11-568K15.1, PLEKHA5, TP53BP1, KCNJ5,
USP37, SLC35A3, NOS1, AC097533.1, FLRT2, ATXN3, RGPD5, HACE1, GALR1, SLC22A25, ZBTB20, SAR1B, ZNF445, GAPVD1, NBEA, CSRNP3, TOR1AIP2, CREBRF, BIRC6, SBNO1, AOPEP, LCOR, CSMD3, RP5-1000K24.2, LRRC7,
TMTC1, FUT2, FCAR, CAPS2, APOL4, ADGRL3, CPLANE1, ZNF736, TRIM32, ATM, RDH16, C8orf34, DNAL1, LRRN1, NRK, RP11-141C7.2, LIN7C, SLC14A2, RLIM, LCLAT1, LINC02898, PPP1R12A, C2orf81, PCMTD1, PLEKHA1

Transcription factor: ZNF264 (zinc finger protein 264)
